endothelial cell of artery, trachea
Homo sapiens, Human Reference Atlas ASCT+B tables

Located in: respiratory system arterial endothelium
Organ: trachea

Gene markers (9):
EFNB2, NOTCH4, IGFBP3, CLDN5, GJA5, BMX, DKK2, CLEC14A, ECSCR

Protein markers (3):
EFNB2 PECAM1 VWF
